Organism: Rattus norvegicus
Source: Rat Genome Database disease ontology annotations
Evidence codes: ISO sequence orthology

Genes annotated directly (1):
- Gzf1 (GDNF-inducible zinc finger protein 1): ISO from OMIM; ISO from ClinVar PMID:25741868

Disease: joint laxity, short stature, and myopia
A syndrome characterized by joint laxity, short stature, and severe myopia with prominent eyes that has material basis in homozygous mutation in the GZF1 gene on chromosome 20p11.
Identifier: DOID:0070748
Synonyms: GZF1-related condition; JLSM
Parent terms: is a autosomal recessive disease; is a myopia; is a syndrome; is a Joint Instability; is a Multiple Abnormalities; is a Dwarfism
